microRNA set: regulation of platelet activation (GO:0010543)
Species: Rattus norvegicus
Database: miEAA, GO Annotations indirect mature

microRNAs (1):
- rno-miR-542-3p
